# adult behavior (GO:0030534)

Organism: Homo sapiens
Source: miEAA, GO Annotations indirect mature

microRNAs (202):
hsa-let-7e-5p, hsa-miR-122-5p, hsa-miR-1227-3p, hsa-miR-1237-3p, hsa-miR-1243, hsa-miR-1248, hsa-miR-1250-3p, hsa-miR-125a-3p, hsa-miR-127-5p, hsa-miR-1277-5p, hsa-miR-128-1-5p, hsa-miR-128-2-5p, hsa-miR-1282, hsa-miR-1304-5p, hsa-miR-1307-3p, hsa-miR-130a-5p, hsa-miR-130b-5p, hsa-miR-1324, hsa-miR-139-3p, hsa-miR-140-3p, hsa-miR-1470, hsa-miR-148b-3p, hsa-miR-153-5p, hsa-miR-1537-5p, hsa-miR-155-5p,
hsa-miR-16-5p, hsa-miR-1825, hsa-miR-1827, hsa-miR-185-5p, hsa-miR-190a-3p, hsa-miR-1910-3p, hsa-miR-1914-3p, hsa-miR-1915-5p, hsa-miR-192-3p, hsa-miR-196a-5p, hsa-miR-200b-3p, hsa-miR-200c-3p, hsa-miR-203b-5p, hsa-miR-218-5p, hsa-miR-223-5p, hsa-miR-23a-3p, hsa-miR-23b-3p, hsa-miR-23c, hsa-miR-2467-3p, hsa-miR-26b-5p, hsa-miR-297, hsa-miR-299-3p, hsa-miR-302a-5p, hsa-miR-3127-3p, hsa-miR-3165,
hsa-miR-3184-5p, hsa-miR-323a-3p, hsa-miR-335-5p, hsa-miR-34a-5p, hsa-miR-34c-5p, hsa-miR-3654, hsa-miR-3659, hsa-miR-3664-3p, hsa-miR-3667-3p, hsa-miR-3688-5p, hsa-miR-3691-5p, hsa-miR-371b-3p, hsa-miR-374b-5p, hsa-miR-376b-5p, hsa-miR-376c-3p, hsa-miR-376c-5p, hsa-miR-377-3p, hsa-miR-377-5p, hsa-miR-382-5p, hsa-miR-3929, hsa-miR-3940-3p, hsa-miR-423-5p, hsa-miR-4252, hsa-miR-4257, hsa-miR-429,
hsa-miR-4290, hsa-miR-4306, hsa-miR-432-5p, hsa-miR-4320, hsa-miR-433-3p, hsa-miR-4428, hsa-miR-4433a-3p, hsa-miR-4433a-5p, hsa-miR-4433b-5p, hsa-miR-4444, hsa-miR-4469, hsa-miR-4478, hsa-miR-4491, hsa-miR-449a, hsa-miR-449b-5p, hsa-miR-455-3p, hsa-miR-4644, hsa-miR-4646-3p, hsa-miR-4649-3p, hsa-miR-4657, hsa-miR-4658, hsa-miR-4666b, hsa-miR-4667-3p, hsa-miR-4695-5p, hsa-miR-4711-3p,
hsa-miR-4722-5p, hsa-miR-4743-5p, hsa-miR-4752, hsa-miR-4753-3p, hsa-miR-4768-3p, hsa-miR-4768-5p, hsa-miR-4786-5p, hsa-miR-4793-3p, hsa-miR-4795-5p, hsa-miR-4797-5p, hsa-miR-485-5p, hsa-miR-498-5p, hsa-miR-5003-3p, hsa-miR-501-3p, hsa-miR-5011-3p, hsa-miR-5011-5p, hsa-miR-502-3p, hsa-miR-505-5p, hsa-miR-508-5p, hsa-miR-510-5p, hsa-miR-511-3p, hsa-miR-512-5p, hsa-miR-5189-3p, hsa-miR-5194, hsa-miR-520a-5p,
hsa-miR-525-5p, hsa-miR-548ac, hsa-miR-548as-3p, hsa-miR-548au-3p, hsa-miR-548bb-3p, hsa-miR-548d-3p, hsa-miR-548h-3p, hsa-miR-548u, hsa-miR-548z, hsa-miR-550b-3p, hsa-miR-552-3p, hsa-miR-5580-3p, hsa-miR-5587-3p, hsa-miR-567, hsa-miR-5690, hsa-miR-5693, hsa-miR-5707, hsa-miR-571, hsa-miR-574-5p, hsa-miR-6077, hsa-miR-6079, hsa-miR-6083, hsa-miR-6086, hsa-miR-6128, hsa-miR-616-5p,
hsa-miR-6499-3p, hsa-miR-6501-3p, hsa-miR-6504-3p, hsa-miR-6507-5p, hsa-miR-6511a-5p, hsa-miR-6512-3p, hsa-miR-6516-5p, hsa-miR-655-5p, hsa-miR-665, hsa-miR-6718-5p, hsa-miR-6720-5p, hsa-miR-6734-5p, hsa-miR-6738-5p, hsa-miR-6756-3p, hsa-miR-6758-3p, hsa-miR-6781-5p, hsa-miR-6790-5p, hsa-miR-6807-5p, hsa-miR-6808-5p, hsa-miR-6809-3p, hsa-miR-6817-3p, hsa-miR-6818-5p, hsa-miR-6831-3p, hsa-miR-6833-3p, hsa-miR-6843-3p,
hsa-miR-6848-3p, hsa-miR-6849-3p, hsa-miR-6867-5p, hsa-miR-6873-3p, hsa-miR-6880-5p, hsa-miR-6884-5p, hsa-miR-6893-5p, hsa-miR-7-1-3p, hsa-miR-7-2-3p, hsa-miR-7-5p, hsa-miR-7110-3p, hsa-miR-7114-5p, hsa-miR-7154-5p, hsa-miR-7160-5p, hsa-miR-7161-5p, hsa-miR-766-3p, hsa-miR-769-5p, hsa-miR-7703, hsa-miR-8056, hsa-miR-8066, hsa-miR-8071, hsa-miR-8087, hsa-miR-891a-3p, hsa-miR-92a-3p, hsa-miR-940,
hsa-miR-942-5p, hsa-miR-99b-5p
